Organism: Homo sapiens
Source: Harmonizome dataset HMDB Metabolites of Enzymes
Set type: metabolite
Association: protein-metabolite associations by manual literature curation
Measurement: association by literature curation

Genes (42):
ABHD4, ATP10A, ATP10B, ATP10D, ATP11A, ATP11B, ATP11C, ATP8A1, ATP8A2, ATP8B1, ATP8B2, ATP8B3, ATP8B4, ATP9A, CEPT1, NAPEPLD, PEBP1, PEBP4, PEMT, PISD, PLA2G10, PLA2G12B, PLA2G1B, PLA2G2D, PLA2G2E,
PLA2G2F, PLA2G3, PLA2G4A, PLA2G4B, PLA2G5, PLA2G6, PLD1, PLD2, PLD3, PLD4, PLSCR1, PLSCR2, PLSCR3, PLSCR4, PLSCR5, PLTP, SELENOI

Gene set: PE(20:2(11Z,14Z)/18:1(11Z))
Link: http://www.hmdb.ca/metabolites/HMDB09289
